Organism: Homo sapiens
Source: Harmonizome dataset Allen Brain Atlas Adult Human Brain Tissue Gene Expression Profiles
Set type: tissue
Association: gene-tissue associations by differential expression of gene across tissues
Measurement: gene expression by microarray

High expression (1636):
GALNTL6, MAMDC2, ATP5PO, MYOZ2, NDUFS4, FIG4, ATP5F1E, COMMD8, DNAJC28, HTR7P1, MYL2, CCDC7, REPS2, DEPTOR, LOC100128174, HTR7, TSLIG1, PCSK5, NUDT15, UTRN, AP5M1, PLXDC2, RAB27A, PIK3R4, DNM3,
TRIB2, MSH2, MEI1, DYNLT3, PPM1A, MICOS10, SEC23A, SLC4A3, LOC389607, FBXO28, PSMG4, OXGR1, KNCN, C17orf75, MAEA, FAR2, VLDLR, SLIT2, SNX13, RNASEL, PIGX, RPRM, SACM1L, LAMTOR3, DNAJB4,
RBMS3, ATXN3, MTLN, COX7A2L, INSM2, CNIH3, TOX, CNEP1R1, CDH11, MARCHF11, LMBR1, SALL3, DLEU7, AURKAIP1, HAPLN1, PJA2, MAL2, CCDC68, LOC338620, MRPS15, ATP5F1A, SCP2, MGST3, ATP5PD, ARV1,
SCRN3, KCNA4, RNMT, ZNHIT6, PPARGC1A, ATPAF1, SCML1, KRT222, FDX1, CHCHD4, MICOS13, COX4I1, ALCAM, FGF7P6, MRPL9, DPY19L1, MYO5B, FAM162A, MTX2, CERK, RPP30, KLHL42, C5orf22, MRPL34, ONECUT3,
ABCC11, ATP5MK, LOC441052, ACP1, SAMHD1, EIF4E, CISD1, MKRN1, SLC6A12, CCDC91, UQCRB, AP1S3, MTREX, ARMC1, LGALSL, MIA3, NHS, FAM3B, GALNT13, CMTM1, EXTL2, CFAP410, CEND1, OGDHL, ZFHX3,
GABRA1, SELENOT, KCTD8, ANXA3, UQCRBP1, FGF12, COX5B, DNAJB14, HTR1E, LYRM1, PFKM, PRDX2, MRPL15, SMPX, FABP6, HMGCLL1, GRPR, ASB8, RANGRF, HCFC1R1, ADGRL2, HIBADH, AP1AR, TRIAP1, PPIL1,
CHMP1B, NDUFA1, NDUFA6, SLC35B4, NDUFA12, SHC2, NSMCE3, MRPL32, PHKB, PCDH19, COX7B, KLHL7, RABEP1, PARVA, HMG20A, TCEAL3, AFG3L2, PIP4P2, EPHA8, CHCHD10, EEIG2, UBE2T, MFF, RERGL, KLHL41,
OTOS, COX7C, ATP6V1A, SLC36A4, STT3B, ZFP28, ZNF75A, ANKRD34C, NME2, COX7A2, CDH8, OLFML1, PITX2, NSG1, NRP2, RTN4IP1, RABGGTA, AZI2, BAG1, ATG9B, NXPH1, SLC12A7, MOB3C, PHYHIPL, THAP4,
CCDC25, TIGD7, NDUFB7, PRKCQ, KCNIP4, MRPL45P2, METTL15, SLC38A8, GPR108, EID1, TOMM40, SEMA3E, NIPSNAP3B, PHF1, IGSF10, C6orf136, LNPK, LPIN2, COMMD10, RILP, NDUFS8, TMEM237, CMPK1, SNX27, DUSP28,
NDUFA2, ANAPC15, RPEL1, PLAAT1, DNAJC27, PRKAR1A, MEIS3P1, RCBTB1, CDT1, RHOQP3, NDUFA8, LINC01260, GCLM, ETHE1, RETREG2, NDUFB5, FAM216A, CLDN12, SV2A, UNC119, LHFPL4, AP1S2, IGSF3, CMPK2, LGALS13,
NDUFS5, ATP5MG, NME2P1, GADD45A, GEN1, NDUFB9, TMEM196, GSK3B, FMO3, BPGM, PGBD4, NTAN1, TBC1D7, POU2F2, MAPDA, ONECUT2, RWDD2B, UNC5B-AS1, MED20, RUSC1, BOD1L2, TRAPPC13, EPHA7, PGAM1, LTN1,
CENPE, NETO2, IL1RAPL1, NR1H3, GALT, NDUFA3, NABP1, NDUFA7, NDUFV2, ARL6IP1, FRAT2, AKAP1, CHRNA7, NDUFA13, FAM217A, NDUFB8, PSMB8, TAX1BP1, WDFY1, PLAUR, SHD, DNAJC18, ANKEF1, RCAN2, MX2,
SNX14, SIK2, ESYT2, CENPBD1P, WDR31, SLC6A13, UTP11, ARHGEF16, JAK1, UQCRHL, DNAJA2, TMEM167A, PRKAG1, RPP38, PCGF5, STMN3, DHX36, ADGRD1, SLC27A4, CDH6, FAM234B, PCDHGA4, UQCRH, VPS11, PCDHB2,
SLC25A36, SHQ1, MAP9, NDUFAB1, NUDT22, YIPF5, SNX21, HSPE1, MTIF2, CRHBP, TNFRSF11B, CATSPER3, COX6B1, TMEM184C, ZNF622, MTRES1, SPAG16, TIMM22, CBX4, COX5A, MDH1, SFXN1, CCNY, PPP1CC, ADGRG2,
NANS, TUBGCP5, C1QTNF1, SMAD2, NDUFC1, PPP1R14B, KIF3A, WWP1, IGFBP6, CCNB1IP1, SRPK2, DCUN1D4, MTMR9, ADCYAP1, PNPO, LOC283788, MRPS7, ADAM21, TRIM47, MITF, PACSIN2, FGF7, MTFP1, SLC6A20, LAMTOR2,
ADGRB1, STAC, NDUFB2, ATR, TARP, C10orf88, DOK6, RMND1, SWT1, LRRC39, PRMT9, SYDE2, EIF2AK3, MORF4L1, CDR2, RAB11A, UFSP2, LRATD2, MRPL41, CMC2, XBP1, BTN3A3, PDSS2, SMAP1, PIGW,
WDR41, EIF2AK1, ENOX1, KLLN, CTH, LOC729164, ZNF25, FBXO48, ZNF875, LIN7B, SLC25A5P1, HSPA4L, SMIM13, CCDC169, DDX4, NXPH4, STAU2, SOAT1, TUBB1, TMEM132C, SLC25A4, NOP16, AATF, USP53, TM4SF1,
SIX4, PLAT, GHITM, ATP10D, SLC6A8, DRD3, TCHH, STBD1, GOT1, EAF1, SLC25A46, RBX1, ATP5F1B, SNRPD2P1, KCMF1, RAD1, MCF2L-AS1, SLC25A16, NDUFS3, ABAT, N4BP3, MKX, UQCRQ, SLC25A40, SLC8A1,
CPO, SIAE, MRPS9, GMPS, MASTL, COPS5, INPP5J, SLC25A24, LOC728743, FAT3, DCTN1-AS1, MRPL2, DKK1, CRYBG3, MYG1, ISM1, SLC25A5, DNAJC21, IL6, TAF1B, INA, TRH, TCTN3, PTRHD1, HAS3,
GRSF1, ARL6, ECHDC1, HYCC2, DDT, SLC39A14, MYO15A, EIF2AK4, TMEM33, CYCS, TIMCC, MTFR1L, EIF5, PBX1, MRPL27, CDKL2, XPR1, ALDH1B1, MARCHF2, STAG3L4, GRM7, SLC38A1, MAP2K2, TTLL12, DPCD,
DNM1L, ATP5IF1, RBKS, SOD2, GNG4, NDUFB10, TRUB2, WARS2, FKBP2, SAMD9, NORAD, DYNLT5, TANC1, PPID, WDR12, NAP1L4, TAC1, INGX, PRELP, MRPS21, LTBP1, TBC1D8B, PRPSAP1, ATP5MC3, THG1L,
PLEKHB2, TMF1, ATP1B3, USP8, TCN2, MRPL1, PPIL3, STIP1, CNNM2, SDSL, ZNF517, NRBF2, CCN3, MGAT5, GDPD1, URB1-DT, GTF3C3, SLC71A1, BBS1, DNAJC15, LINC00515, KHDRBS2, TCEAL6, FAM114A2, GSTO1,
KGD4, WDR45, CPEB3, MOB4, PDCL, HERC6, SFXN4, TENM2, NCBP2AS2, LOC100268168, ARL6IP5, MRPL47, CSAG1, PLEKHA4, CHL1, CHM, COPS8, GREB1, KEAP1, TIFA, COPS7A, TCEAL7, RAB1A, SPMIP6, NECTIN2,
L3MBTL2, ATP5MF, HS6ST3, ZC2HC1C, EXOC8, OMD, RAB14, RNF14, MRPL23, BAG2, CFAP144P1, CCDC146, ZBTB11, ENOPH1, LPGAT1, ZFYVE19, LSG1, KCNH2, LOC644662, FUCA1, TIMM17A, EGLN3, DDX20, IDH3A, DCTN6,
P2RY14, PRKCD, SMIM29, NRDC, TMCO1, NR1H2, DNAJC6, FAHD1, ABCF3, NDST3, BBS7, DDX60L, PPTC7, CMC1, ENAH, HLA-C, ANKRD29, FUT9, TXNDC15, LGI2, UBE2Q1, SLC2A3, TFG, TIMM8A, SERPINB9,
ZNF233, CLTC, LYPLA1, VMP1, PTH1R, PRCP, GPD1L, BTF3L4, PIAS2, SCFD1, DHRS11, RHOQ, TRAM2-AS1, KIF9, MX1, SDHB, GLRB, KIFC3, RELL2, TEX38, VDAC1, DTNBP1, PCNP, LUZP1, PDHA1,
ADAMTSL2, NECAP1, SIM1, TMOD4, YWHAQ, GATD3, DDIT3, LSM11, SRPRB, LY6K, USP32, AKAP6, SOX11, MRPL42, ZNF705A, EXO1, TARS1, AFF3, ZFHX4-AS1, GOT1L1, STAT4, NDUFS1, POU2AF3, TSHZ2, DEFA5,
SLC43A3, ZNF165, RIMBP3, YIPF6, LOC150519, HDHD2, SLC25A32, LOC399815, PSMB10, PCDH15, SCN1A, PPP3CC, ATP5MC1, TMEM230, HSDL1, CCNDBP1, ZSCAN5A, PDCD10, JHY, RRN3, IFIT5, SVIL, SLX9P1, SCUBE1, ARMCX3,
NIPSNAP1, DCLRE1A, DGLUCY, LRRC49, MGST2, GPR143, GRK5, FOXA2, MPPE1, MYO5BP2, LOC100128775, SNX16, IQCH, CHORDC1, ZFHX4, WDR7, NCOA2, FZD1, TMEM11, SHISA9, DIP2C, UBA5, MRPS24, SDCBP, LOC642661,
CLEC14A, ARL5B, USP33, CNIH1, RIOX2, CPSF3, TKT, HCCS, MOGAT1, RAD18, DOCK6, ACO2, FBXO16, MRPL17, NME9, HLA-B, ZMYM6, PGAM1P8, NOL7, C1D, COXFA4L2, CDK14, RNF175, LMLN, MB21D2,
RSL24D1, STXBP5, GSKIP, ABO, GBP7, NRIP1, ISCA2, FANCF, ZFAND1, COL9A1, TPGS1, LTB, TAFA4, CHCHD2, GLRX5, CFI, NAPG, NAP1L6P, DENND2D, CHIC1, RAMAC, MMACHC, MRPL35, RNF128, PGK1,
TM2D2, CIAPIN1, TKTL1, M6PR, CALN1, SLC25A25, ADARB2, ELP3, CFAP299, SULF2, IRAG1-AS1, CCND1, SHISAL1, UBLCP1, TRAPPC2B, ZDHHC15, BNIP1, OSMR, VPS33A, MRPL50, C17orf100, UQCC1, GARIN5A, GNPTG, COPG2,
CYSLTR2, MRPL10, LYPLA2, MRPS35, PSEN2, RRAGB, PSMD1, DNAJC8, APOL6, GNL2, RGS5, MOAP1, LHFPL3, ZBED11, MTCH2, GLB1L, TEX264, COPG1, ADPRHL1, GABRA4, DENND1C, SCG2, SIX1, TMEM147, DGKB,
PRDX5, PPP1CB, CHST11, NME7, CENPL, TSNAX, CELF2, TRAP1, BNIP3L, OXSM, SEPHS2, AVPI1, JKAMP, EIF3I, SLC6A10P, RWDD1, CITED1, C8orf82, LRRC3, RTL8A, DNAJC16, ZNF260, USP6NL, EMC4, ALK,
CD72, TRPC1, COA5, CPNE9, C20orf96, GALNT1, ST8SIA1, ARHGEF11, DARS2, UBXN8, SLC46A3, PLA2G4E, MRPS25, NUBP1, SHOC2, SIKE1, FRZB, NUDT14, KRABD3, WDR27, ANGPT2, DNAJC4, LDAH, KRT10-AS1, NALF1,
ZBTB40, CHCHD3, ADGRL4, NOMO1, NLRP2, NFKBIZ, LINC00937, PPA2, MRPL54, RAP2C, SLC16A6P1, ARL1, TMEM101, SLC25A10, SENP8, MFN2, FAM91A1, KCTD21, COL25A1, SCAMP1, MYL6B, ME2, SULT4A1, B3GAT3, TOMM22,
RBM18, SUPT3H, OXA1L, TSFM, PPP2CA, TRIM38, TMEM182, ITGA1, CHURC1, TGFB2, TRAPPC2L, PLCL1, CUEDC2, ATP5F1D, USO1, PAPPA, TTC39B, CYLD, COLEC10, TRMO, SBSPON, OXSR1, GPC6, PTGR1, CHCHD1,
WBP4, WNK3, DOLK, ZNF582, ASAP2, BLOC1S2, SLC16A6, AEN, DIAPH2, BDH2, SOHLH2, ATPSCKMT, CLDN22, PTPRB, PPP1R12C, PSMD11, THAP5, PDE4A, CA13, RPP25, VAMP4, DBT, DZANK1, GBA2, TMX3,
CRIPTO, SLC25A6, WDR43, NOTCH3, OSER1, SSBP1, TAF4B, UQCR10, ADSS1, SYT13, OR2T34, PIM3, LOC100129781, IMPG2, MUSTN1, TRNP1, PPM1L, SCAND3, SSTR1, VDAC1P1, SYCE3, MTRF1L, MTX1, PLEKHM3, ASS1,
CFC1, BMP3, NCK1, UGP2, NRSN1, RPA3, CASS4, SMIM11, TDRD7, DAAM1, FCHSD2, C5AR1, RAB11FIP5, LANCL3, UBE4A, TXNDC17, ECSIT, AGPAT2, MAK16, FBXL15, ARPC1A, DNER, MXRA5, OPTN, CFAP97,
SURF1, FLJ30901, TBPL1, MIGA1, MPC2, SYNJ2BP, DSTYK, SLU7, PSTK, BCS1L, RRAGC, GNG12, RALB, HIC1, CBX3, AKAP10, SUCLA2, ABCB7, VAPB, WWP2, HRCT1, MBNL1, OR5T2, UGDH, SLC38A6,
CEP63, ATF2, ENY2, MRPL51, HES4, TTC9C, TAF7, AUH, ABCB10, PITPNA, DNAJC19, CDC37L1, RRP12, MRPL40, DLD, TCEAL2, MCF2, ACOT7, ULK4P3, JDP2, SRR, PTCHD4, C19orf47, PSMA7, EPM2A,
MAP3K8, FAM169A, ACTR6, TSPAN2, TTC29, TIPIN, DRAM1, RIT2, UQCRC1, LINC02914, C4orf36, HDC, PDE6D, P2RX6, ACTN2, NIPA2, TRIM37, PEX12, MRPS23, WFDC2, IMMP2L, KCNH6, CHRNB3, ZNF33B, KBTBD8,
COPZ1, GON7, SSR4P1, FECH, TMEM176B, CUTA, DHX57, CAMLG, SLC41A2, HTR4, ZSCAN2, PTGER4P2-CDK2AP2P2, ACSL5, GLO1, SRGN, HIGD1B, CERT1, PAAF1, TMEM47, MBD2, TBCC, GLT8D2, TEX15, BBOF1, ARFGEF1,
MPDU1, TMEM14A, SCAND1, VMA22, SLC7A7, SDHAF2, S100A9, TLE4, NOP10, KIAA0825, SEL1L2, FLJ37035, C14orf119, RENBP, LOC732272, VMO1, GNLY, NDUFB3, REX1BD, ZNF441, MRPL22, MRRF, LOC642441, NME1, BTN3A1,
OAT, HSF1, JRKL, DAPL1, HERPUD1, COX7A1, SDHAF3, SIPA1L2, SDHAF4, ELP5, CTSC, ATAD1, FRMD5, UBE2Q2, PIWIL2, RNF11, SLC31A1, TTC4, NDUFB6, COX6C, MGC2889, LMOD3, CLUL1, PDE12, VDAC2,
MRPL58, MB, MIMS1, C18orf32, ATP5F1C, MMP15, SGO2, TWF1, PSMC5, TRIM2, ATP6V0D1, VWA5A, CHEK2P2, ATP5MC1P5, ISCU, SNHG20, PRKRA, GFM1, RILPL1, GOT2, AK9, ENPP5, ACTL8, MOSPD1, BCL3,
MYLK4, ALG11, COX17, LSM1, DCAF17, CD200R1, CTTNBP2NL, FAM120B, CEP70, PEDS1-UBE2V1, ZNF597, MKLN1, FLJ38576, TAFA1, APOL2, NFU1, RABEPK, DENND1B, IL13RA2, DNAI3, HYPK, TACO1, SERPINA1, RABGEF1, RAB6D,
CNOT7, BCAS2, SLC24A3, UTP14C, HAPLN4, KLHL34, MARCHF5, COPS4, PRPF40B, TMUB1, BUD23, DYM, HOXA7, PNMA6A, HIGD1A, ST3GAL3, MRPS22, HEBP2, TSC22D2, HLCS, ATP6V1D, PTP4A3, CCDC28A, CRADD, MANF,
STPG1, NSMCE2, SLX9, CCDC87, MRPL57, LOC729722, GRPEL2, GTF2H5, CCDC102A, CCDC158, RSRC1, HACD4, SYNGR3, POLR2B, ANKRD34B, TDH, ATAT1, WDR5B, ZDHHC13, SEC31A, FRMD3, ADISSP, FAM168B, STN1, DHX40,
RAP1GDS1, CNOT9, SPAG8, DESI1, MSANTD3, ZC3H15, VTA1, MGC45800, LOC340085, MRPL20, CETN4P, NDUFAF6, TINAGL1, FMO1, SNAPC3, ATP11C, MSANTD1, COPRS, EMC7, VCF2, KLHDC9, CRBN, ADK, GALNT14, ZNF2,
IFT38, TMEM38A, HBD, GTF2IRD1, AK8, PLPP6, PAQR3, SEL1L, PPM1E, GPR139, ZNF705D, RABL3, ADGRL3, LIMCH1, RDH12, LRRC17, BOD1, RAB39A, ABHD12, MPV17, CABLES2, GEMIN6, ADAMTS7P3, ARFGEF2, CCDC6,
NDUFAF4, SLC25A11, ELAVL2, LEPROTL1, ASNSD1, BOLA3, MRPS28, HSPA1L, LSM7, CDS1, TBC1D4, BEND6, DHRS7B, CLEC2L, PEX19, SLC4A8, NDUFA5, CYP4Z2P, IMPA1, MLF1, KDM3A, RAD17, UBL3, AHCYL2, PHLDA2,
LAMTOR5, TGOLN2, OLA1, XTBD1, GGT5, MAP1LC3A, STING1, AMACR, UBE2N, RNF180, NSUN3, ELOVL7, NID1, CXXC4, CCDC102B, PARP3, ADAMTS3, OR5AP2, CCDC9B, NPM2, GMPR2, HACD3, TRPM4, FAM110B, LRPPRC,
CENPS, SCAPER, MORN4, SLC25A12, ZFAND5, SLC9A6, PCGF1, UCHL5, UQCRC2, CPED1, CKMT2, OSBPL6, TFPI2, RTF1, FNDC5, NKIRAS1, SCOC, TMEM50B, IL7, COPS2, SLC25A5-AS1, CHMP7, RIOK2, CANX, KBTBD2,
BIRC2, MCEE, NDUFB1, ZNF443, GPX4, SNF8, HCG9, EPHA6, CLEC1A, CLTA, DIS3L, LGR5, SAR1A, PODXL2, HSPA13, XIST, MYOT, EIF5A2, FAM95B1, MOCS2, ZMYM4, KLHL12, COA7, PPP1R2B, NDRG3,
LOC344967, B4GALT7, LOC442517, RHEB, SMARCA4, RHOXF1, DNAAF2, GUF1, CHEK2, RABEP2, TUBB, PPP1R2, SLC1A1, LOC645752, RASL10B, ODAD4, LOC100294362, LHX1, IMMT, SERINC1, DPYS, CD8A, SKIC8, ERICH6, IWS1,
ARHGAP11A, GMFG, PGGT1B, GALNT3, RABGGTB, FKBP11, OPA1, COL21A1, NAA38, DPM1, PDK3, DPH3, DNAJB9, NTAQ1, CALB2, CDHR1, PNKD, RAB5A, DNPH1, LOC100132240, SLC23A2, FAM135A, VCPIP1, CHST8, BRAP,
AKIP1, DLAT, HEY1, ASL, ARF6, CRIPTO3, CWC27, KIAA0232, CLIC2, NALCN, SLC10A5, CD79A, KCNK15, NSF, SNAPC5, IFIH1, HAGHL, SLC2A1, CDADC1, RAD23A, LAMC3, ST3GAL5, ANKRD37, COX6A1, PPA1,
NDUFS6, DUSP23, ESRRA, RECK, ATP6V1F, NSRP1, TENM3, PTS, SYNPR, RBM23, HDDC2, PIGY, AKTIP, LIG4, SLC17A6, PLEKHJ1, ZBTB33, LOC283701, CAAP1, ACVR1, PCDHGA1, CCSER2, ACYP2, ECI1, FAM221A,
POP5, LILRB2, CISD3, CAPN1, TRPC3, MRGBP, PCDH9, HAX1, OSTC, GSTT1, DOK5, DLX3, USP13, VWF, TDRD12, BMP2K, TMEM167B, LEF1-AS1, SRP14, CSDE1, COPS6, TMEM135, YTHDF3, TMEM223, UST,
SYT4, MTIF3, MPZL3, ENTPD4, NARS1, GGNBP2, PHF6, CARS1, LOC643441, TUBB3, DLC1, COPS3, MRPL21, PCSK1N, BRINP3, ERICH2, AKIRIN1, UNC13C, TRAM1L1, PNPLA4, SAMM50, DMAC2L, SLC25A3, TIMM23, MRPL53,
COX8A, SETD4, SRARP, PNMA5, TMEM213, EEF2KMT, GGPS1, HLA-DPB1, ZYG11B, TRMT112P6, TBC1D19, PDGFRL, F7, WASH2P, NIPSNAP3A, SPCS1, RASGRP2, MED11, CATSPERE, CCDC50, FER, C15orf40, BDNF, PDE4D, TCEANC2,
NDUFA9, NCOA4, SCRT1, BOD1L1, PAQR5, CAMSAP2, LIMS3, MYCT1, TMX2, SNU13, DRC1, MRFAP1L1, RPA1, MMUT, LAPTM4A, DOCK4, PRKCQ-AS1, RALGAPB, ADAM32, UAP1L1, IGIP, TULP4, GPR85, EOGT, POLI,
CREBL2, ABHD10, ATP6V1B2, LRIF1, HPS3, DOHH, NUDT7, CDC25A, RBM43, CIAO2A, TIMM8B, ABCF2, ACRV1, VWDE, PJA1, SEC62, GNAL, STX12, FBP1, OSTF1, PAXIP1-AS2, SATL1, FAM110A, DNAJC25, ENG,
DPP7, VEGFA, CPLX1, ANXA2R, ZNF844, TMEM126B, PI15, ERCC8, DDX60, ANKRD20A7P, CEP20

Gene list: medial mammillary nucleus, left
